chemical compound accumulation: increased (5-aminolevulinic acid)
Saccharomyces cerevisiae S288C, Saccharomyces Genome Database phenotype annotations

Parent terms: is a chemical compound accumulation: increased

Genes whose perturbation gives this phenotype (2):
- HEM2 (porphobilinogen synthase HEM2): reduction of function, classical genetics PMID:2178784
- PEX3 (Pex3p): null, classical genetics, log2 ratio of pex3/WT > 0.2 PMID:41612055
